GO term: post-spliceosomal complex
Species: Bos taurus
Database: Gene Ontology annotations
Description: A spliceosomal complex that is formed following the second splicing event and contains the spliced product, the excised intron, and three snRNPs, including U5.
Identifier: GO:0071020
Parent terms: is a spliceosomal complex
Child terms with annotated genes: U2-type post-spliceosomal complex (1)
Aspect: cellular component
Evidence codes: IBA biological aspect of ancestor; IEA electronic annotation

Genes annotated directly (1):
- ISY1 (ISY1 spliceosome associated protein): part of, IBA

Genes annotated directly: part of, IEA (21):
- RBM22 (RNA binding motif protein 22)
- EIF4A3 (eukaryotic translation initiation factor 4A3)
- SNRPB2 (small nuclear ribonucleoprotein polypeptide B2)
- AQR (aquarius intron-binding spliceosomal factor)
- SNRPD2 (small nuclear ribonucleoprotein D2 polypeptide)
- EFTUD2 (elongation factor Tu GTP binding domain containing 2)
- DHX8 (DEAH-box helicase 8)
- CASC3 (CASC3 exon junction complex subunit)
- SNRNP200 (small nuclear ribonucleoprotein U5 subunit 200)
- SNRPB (small nuclear ribonucleoprotein polypeptides B and B1)
- XAB2 (XPA binding protein 2)
- SNRNP40 (small nuclear ribonucleoprotein U5 subunit 40)
- PRPF19 (pre-mRNA processing factor 19)
- SNW1 (SNW domain containing 1)
- MAGOH (mago homolog, exon junction complex subunit)
- SYF2 (SYF2 pre-mRNA splicing factor)
- CDC5L (cell division cycle 5 like)
- CDC40 (cell division cycle 40)
- CRNKL1 (crooked neck pre-mRNA splicing factor 1)
- CWC15 (CWC15 spliceosome associated protein homolog)
- PLRG1 (pleiotropic regulator 1)

Further genes annotated to more specific terms (1):
- PRPF18 (pre-mRNA processing factor 18)
